Set: NAD metabolic process (GO:0019674)
Species: Caenorhabditis elegans
Database: WormEnrichr library GO Biological Process AutoRIF
Set type: genes linked to the term through PubMed papers that mention both

Genes (23):
mdh-1, tir-1, aak-2, sir-2.1, anmt-1, xpa-1, gad-3, oxi-1, sod-2, daf-36, ocr-4, sir-2.3, nuo-1, sdha-2, fum-1, F48E8.3, sir-2.4, daf-37, icl-1, daf-2, pha-4, skn-1, daf-16
